Organism: Pseudomonas aeruginosa PAO1
Source: Gene Ontology annotations
Aspect: biological process
Evidence codes: IMP mutant phenotype

Genes annotated directly (6):
- bifA (protein BifA): involved in, IMP PMID:17586641
- rpoN (RNA polymerase factor sigma-54): involved in, IMP PMID:15231779
- PA3345 (hypothetical protein): involved in, IMP PMID:16182517
- fleR (two-component response regulator): involved in, IMP PMID:15231779
- PA4857 (hypothetical protein): involved in, IMP PMID:26858696
- PA2133 (hypothetical protein): involved in, IMP PMID:16186483

Further genes annotated to more specific terms (7):
- ampR (transcriptional regulator AmpR)
- algB (two-component response regulator AlgB)
- cbrA (two-component sensor CbrA)
- amrZ (alginate and motility regulator Z)
- PA1242 (hypothetical protein)
- aceA (isocitrate lyase)
- mvaT (transcriptional regulator MvaT)

GO term: negative regulation of single-species biofilm formation
Any process that stops, prevents or reduces the frequency, rate or extent of single-species biofilm formation.
Identifier: GO:1900191
Synonyms: down regulation of single-species biofilm formation; down-regulation of single-species biofilm formation; downregulation of single-species biofilm formation
Parent terms: is a negative regulation of cellular process; is a regulation of single-species biofilm formation
Regulates: negatively regulates single-species biofilm formation
Child terms with annotated genes: negative regulation of single-species biofilm formation on inanimate substrate (7)
